microRNA set: pyrimidine nucleotide-sugar transmembrane transporter activity (GO:0015165)
Species: Mus musculus
Database: miEAA, GO Annotations indirect mature

microRNAs (1):
mmu-miR-324-3p
